Relations of Homo sapiens SPACA3 in curated interaction databases, through Pathway Commons

SPACA3 interacts with A2M (IntAct) [PMID 2467766]; AADAT (IntAct/BioGRID) [PMID 28514442, 33961781]; ANKRD46 (IntAct/BioGRID) [PMID 28514442]; FKBP14 (IntAct/BioGRID) [PMID 28514442, 33961781]; FKBP7 (IntAct/BioGRID) [PMID 28514442, 33961781]; HSPA5 (IntAct/BioGRID) [PMID 28514442, 33961781]; ZP3 (IntAct/BioGRID) [PMID 19945174].